Transcription factor: ZKSCAN2 (zinc finger with KRAB and SCAN domains 2)
Species: Homo sapiens
Database: ChEA3 tissue library, pancreas
Content: genes co-expressed with the factor in samples of this tissue

Co-expressed genes (300):
FRS2, CSNK1G1, ZNF134, ZNF507, RAB11FIP2, AGFG1, MED13, YTHDF3, FBXO30, CCNT1, XPO4, KLHL15, SPAST, ZFR, ARCN1, MIER3, SMAD5, ZBTB10, ZBTB33, LATS1, ZBTB39, ABHD17B, GXYLT1, NAA30, ATMIN,
FAM169A, SP3, RMP64, MAPK8, ZFAND4, SCAF8, ZNF711, PPP2R1B, ZNF197, ZNF678, IREB2, TLK2, WDFY3, ZXDB, PPP4R4, RNF38, TRAF6, BRAF, RBM12, FHIP2A, SMCR8, PANK3, FAM120B, BLTP3B, DDX6,
MSL2, TMPPE, SAMTOR, SEC24A, ZBTB24, HMG20A, ADNP2, KIAA0232, RLF, ZNF518B, RELCH, ZNF35, SNX25, MAPK6, PIK3C2A, CAPN7, MED13L, MFAP3, DICER1, LANCL2, BTRC, CHIC1, ZNF280B, STAM, AP3M1,
GSK3B, AFF4, ZFX, GTF3C4, CAMK2D, ARSB, SENP1, WAPL, MMP16, VEZF1, KAT14, EPC2, KIAA0753, RNF111, IPMK, PAFAH1B1, UBE4A, MATCAP2, BPNT2, CBX5, PTPRD, ZNF624, USP24, GPR75, HS2ST1,
EML1, MAML3, ASB7, ZBTB6, NRAS, PTPN21, MARCHF7, DHX9, UBFD1, CRKL, ZNF721, ZSCAN29, USP9X, MYEF2, ZDHHC17, ZNF317, UBE2D3, ALS2, BRAP, GPRASP3, SCYL2, ZNF407, TTC21B, ZNF354C, USP38,
ZNF614, ELL2, TNKS, ZIK1, LEMD3, TNKS2, RP11-244H3.4, SMARCAD1, OTULIN, ZBTB21, HAPSTR1, SLAIN1, G3BP2, PRKAA2, RBM12B, USP34, SAMD15, POLR2M, INPP5F, CLASP1, ARMH4, LCORL, ATF2, CNTN3, B4GALT6,
SAMD8, MYO16, LIG4, ZRANB1, DYRK1A, FUBP1, KIF1B, FOXJ3, CCNJ, USP27X, MLLT10, MAP2K4, ZNF776, MAP4K3, ZNF433, CBLL1, THAP9, RPS6KA3, ZNF253, UBR3, CRY1, HBS1L, TP53BP1, CAMSAP1, STAM2,
LPGAT1, FBXW11, FAM184A, RAPGEF6, SOX5, ZFYVE9, PTPN11, PIKFYVE, DSCAM, PRKCE, SOCS4, MRTFB, PLAGL2, RC3H1, XPR1, SLC35D1, ELAPOR2, KATNAL1, SNX30, RIMOC1, GRIK2, PHTF1, ZNF644, STX3, ZNF778,
PTBP3, UBQLN1, PTBP2, KIAA1958, RAD23B, PSME4, PPP6R3, PCDHB6, LYSMD3, ZNF256, CPEB3, QSER1, PTAR1, NUP153, PLEKHM3, TUB, RYBP, USP13, RAB3B, DNAJC27, SIRT1, WAC, MID2, CDK8, GALNT13,
RIC1, PTP4A1, NSD1, MYNN, AP1G1, WDR20, EAF1, TMEM178B, CSDE1, LSM14A, ICE1, DDX3X, STAG1, ZDBF2, TNPO1, CYB5D1, TMEM184C, CHST10, PCDHB18P, SUCO, ARPP19, RANBP2, ZYG11B, ENOX1, SGTB,
LMBR1, PRR14L, ASAH2, ATAD1, TCF12, CDV3, TMTC3, RP11-573M3.3, CHD8, ENPP1, GNAI1, BTBD3, RAB22A, MEX3C, MAPK4, ANKRD17, CEP97, ARHGEF12, SIN3A, BBS9, SNX13, CLCN5, ZNF606, PPP4R2, ZNF625,
TADA1, SESN3, MTNAP1, SMAD4, GZF1, ZNF140, SLC49A4, SYNJ1, ZNF329, ASCC3, CLSTN2, PBX3, THUMPD3, TAOK1, FAM168B, FEM1B, ZMYM2, PCDHA8, SEC24D, RAPGEF2, UBR5, ACTR8, SGPL1, NLGN1, SEC24B
